Organism: Mus musculus
Source: singleCellBase
Tissue: Skeletal Muscle

Markers, PMID 32109414 (1):
Thbs4

Cell type: Fibroblasts, Skeletal Muscle
Subtypes: Tendon fibroblasts
Papers: Caloric Restriction Reprograms the Single-Cell Transcriptional Landscape of Rattus Norvegicus Aging
